Compound: calcium folinate
Species: Homo sapiens
Database: DSigDB
Evidence: text mining of abstracts

Genes named with it (36):
- AURKB (aurora kinase B): PMID 20957480, 22201120, 22508373, 24462762, 21224654, 21273624
- CCL20 (C-C motif chemokine ligand 20): PMID 22248062, 24377041, 24717570, 24005420, 23818350, 22039087
- CDT1 (chromatin licensing and DNA replication factor 1): PMID 23423487, 19636555, 19956892, 24595806, 24595806
- CEACAM3 (CEA cell adhesion molecule 3): PMID 24155677, 22574549, 20332698, 20440858, 21349952, 24423964
- COG3 (component of oligomeric golgi complex 3): PMID 22473155, 23547084, 21383284, 21502544, 24692733, 24928083
- CSF2 (colony stimulating factor 2): PMID 20386463, 21486535, 21486535, 23430801, 23622404, 21752681
- CYP2C8 (cytochrome P450 family 2 subfamily C member 8): PMID 22627104, 20162308, 20162308, 19965305, 20647221
- CYREN (cell cycle regulator of NHEJ): PMID 20020180, 23580678, 22202339, 23549002, 22679115, 21565490
- DHFR (dihydrofolate reductase): PMID 24157308, 21189434, 19769933, 24495113, 21310277, 24515751
- DPYS (dihydropyrimidinase): PMID 20100689, 22754590, 20665215, 21410976, 20385995, 20500514
- EGF (epidermal growth factor): PMID 23323149, 21345141, 21119032, 24936228, 21197743, 21679003
- EGFR (epidermal growth factor receptor): PMID 22763610, 23055389, 20507797, 21918334, 21502544, 23182985
- ERCC1 (ERCC excision repair 1, endonuclease non-catalytic subunit): PMID 22773040, 20503071, 24125975, 20385995, 23314736, 24318989
- FLT1 (fms related receptor tyrosine kinase 1): PMID 21464406, 22139032, 23605883, 22965961, 23314271, 24573743
- FUBP1 (far upstream element binding protein 1): PMID 22371854, 23904512, 23904512, 20668945, 21752681, 21752681
- GYPE (glycophorin E (MNS blood group)): PMID 20957480, 20038727, 21654688, 22508373, 24462762, 21273624
- HBB (hemoglobin subunit beta): PMID 24647158, 24535240, 20210930, 21729676, 22367535, 22441788
- HRAS (HRas proto-oncogene, GTPase): PMID 24393977, 20972872, 24370353, 20100964, 23569301, 23055389
- IFNA1 (interferon alpha 1): PMID 20225907, 22353519, 20877353, 20682647, 23898098, 19652968
- IL10 (interleukin 10): PMID 21600548, 23445638, 20881642, 20820907, 24885122
- IL6 (interleukin 6): PMID 24346859, 20524400, 24885122, 24573743, 24573743
- LDHA (lactate dehydrogenase A): PMID 21729676, 21464401, 21464401, 21464406, 21464406, 21773895
- MSH2 (mutS homolog 2): PMID 24466541, 24466541, 23034738, 20033812, 20033812, 19931261
- MTHFR (methylenetetrahydrofolate reductase): PMID 21044746, 23648444, 22693118, 21920473, 23096011, 22848014
- MTX1 (metaxin 1): PMID 22609886, 20699066, 23870384, 21423118, 21543285, 23071661
- NRAS (NRAS proto-oncogene, GTPase): PMID 24687833, 24024839, 23045248, 24764664, 23666916
- PLXNA3 (plexin A3): PMID 21239357, 21372133, 22331723, 20148291, 21811425, 22247707
- PPARG (peroxisome proliferator activated receptor gamma): PMID 21918334, 22981710, 23444216, 24047539, 24337768
- PR@: PMID 21592352, 20098064, 22333652, 24393982, 20225231, 20647706
- PRMT1 (protein arginine methyltransferase 1): PMID 22740639, 20795774, 22554803, 23904512, 20686069, 20686069
- RPN2 (ribophorin II): PMID 24394086, 23863744, 22202339, 23810466, 23433446, 20332698
- SLC19A1 (solute carrier family 19 member 1): PMID 22740639, 21984221, 21984221, 22554803, 23904512, 23904512
- TENM1 (teneurin transmembrane protein 1): PMID 20231623, 22985776, 24363944, 22981710, 21410976
- TP53 (tumor protein p53): PMID 23824813, 19833818, 24924261, 21205083, 23423487, 23983256
- TYMS (thymidylate synthetase): PMID 21209714, 22133572, 20567941, 22773040, 20463088, 24093908
- VEGFA (vascular endothelial growth factor A): PMID 24922671, 23323149, 23295255, 24150126, 23374220, 23444216
